# high molecular weight kininogen deficiency

Organism: Xenopus laevis
Source: Alliance of Genome Resources disease annotations
Evidence codes: IEA electronic annotation

A blood coagulation disease characterized by deficiency of high molecular weight kininogen but not of low molecular weight kininogen resulting in abnormal surface-mediated activation of fibrinolysis that has material basis in homozygous or compound heterozygous mutation in the KNG1 gene on chromosome 3q27.3. Both high and low molecular weight kininogen are encoded by the KNG1 gene.

Associated genes (2):
- kng1.S (kininogen 1 S homeolog): implicated via orthology, IEA based on KNG1 (Hsa)
- kng1.L (kininogen 1 L homeolog): implicated via orthology, IEA based on KNG1 (Hsa)

Identifier: DOID:0111676
Synonyms: congenital high-molecular-weight kininogen deficiency; Fitzgerald trait; Flaujeac Factor Deficiency; HMWK Deficiency; total kininogen deficiency
Parent terms: is a autosomal recessive disease; is a Inherited Blood Coagulation Disease
